Gene set: early phagosome
Species: Homo sapiens
Database: Harmonizome dataset GO Cellular Component Annotations 2023
Description: A membrane-bounded intracellular vesicle as initially formed upon the ingestion of particulate material by phagocytosis. (Gene Ontology, GO_0032009)
Link: http://amigo.geneontology.org/amigo/term/GO:0032009
Set type: cellular component
Association: gene-cellular component associations from curated gene annotations
Measurement: association by literature curation

Genes (12):
- TLR9 (toll like receptor 9)
- UNC93B1 (unc-93B1 regulator of TLR signaling)
- RAB5A (RAB5A, member RAS oncogene family)
- PLA2G5 (phospholipase A2 group V)
- APPL1 (adaptor protein, phosphotyrosine interacting with PH domain and leucine zipper 1)
- SYT11 (synaptotagmin 11)
- SNX3 (sorting nexin 3)
- RAB31 (RAB31, member RAS oncogene family)
- SYK (spleen associated tyrosine kinase)
- SYT7 (synaptotagmin 7)
- APLP2 (amyloid beta precursor like protein 2)
- TLR7 (toll like receptor 7)
